Disease: autosomal recessive dyskeratosis congenita 2
Species: Caenorhabditis elegans
Database: Alliance of Genome Resources disease annotations
Description: A dyskeratosis congenita that has material basis in an autosomal recessive mutation of the NOLA2 gene on chromosome 5q35.3.
Identifier: DOID:0070017
Synonyms: DKCB2; NHP2-RELATED CONDITION
Parent terms: is a Autosomal Recessive Dyskeratosis Congenita
Evidence codes: IEA electronic annotation

Associated genes (1):
- Y48A6B.3 (Putative H/ACA ribonucleoprotein complex subunit 2-like protein): implicated via orthology, IEA based on NHP2 (Hsa)
